Organism: Rattus norvegicus
Source: Rat Genome Database disease ontology annotations
Evidence codes: ISO sequence orthology

Genes annotated directly (1):
- Slc25a13 (solute carrier family 25 member 13): ISO from OMIM; ISO from ClinVar PMID:10369257; ISO PMID:10369257; 1 more | susceptibility, ISO PMID:11153906

Disease: adult-onset type II citrullinemia
A citrullinemia characterized by the sudden onset of various neuropsychologic symptoms such as disorientation, abnormal behavior, convulsions, and coma due to hyperammonemia that has material basis in homozygous or compound heterozygous mutation in the SLC25A13 gene on chromosome 7q21.
Identifier: DOID:0070342
Synonyms: AACD; Adult-Onset Citrullinemia Type 2; CDAA; citrin deficiency, adolescent- or adult-onset; CTLN2; Late-Onset Citrullinemia
Parent terms: is a Citrullinemia Type 2
